Gene set: PMC3934366-nihms543899.pdf-0-DCLK1 DCLK1
Species: Homo sapiens
Database: Enrichr library Rummagene kinases
Study: PMC3934366
Set type: gene sets mined from supplementary tables of open-access papers
Resource: https://rummagene.com/

Genes (18):
ARHGAP15, ATR, CAMKK1, CDC6, LARP1B, MARK2, NEK2, NET1, PGLS, PGM1, RAB9A, RICTOR, SLC7A7, STK38, USP21, WDFY3, XPO5, XRN1
